microRNA set: GO0004623 phospholipase a2 activity
Species: Homo sapiens
Database: miEAA, miRWalk GO mature

microRNAs (11):
- hsa-miR-186-5p
- hsa-miR-449c-5p
- hsa-miR-632
- hsa-miR-10a-5p
- hsa-miR-146b-5p
- hsa-miR-15a-5p
- hsa-miR-30a-5p
- hsa-miR-320a-3p
- hsa-miR-124-3p
- hsa-miR-26b-5p
- hsa-miR-335-5p
